Organism: Homo sapiens
Source: RegNetwork

Targets (18):
CALR CREBBP GATA6 HIPK2 LMO3 MAPK1 NCOA1 NCOA2 PAX8 RARA RELA RET SFTPA1 SFTPB SP1 STK11 TDG WWTR1

Regulator: NKX2-1 (NK2 homeobox 1)
